Organism: Rattus norvegicus
Source: Gene Ontology annotations
Aspect: molecular function
Evidence codes: EXP inferred from experiment; IEA electronic annotation; ISO sequence orthology; ISS sequence or structural similarity

Genes annotated directly (6):
- Qsox2: enables, IEA
- P4hb (prolyl 4-hydroxylase subunit beta): enables, IEA; ISO
- Qsox1: enables, EXP PMID:11278790; EXP PMID:26819240; IEA; ISO
- Ero1a (endoplasmic reticulum oxidoreductase 1 alpha): enables, IEA; ISS; ISO
- Gfer (growth factor, augmenter of liver regeneration): enables, IEA; ISS; ISO
- Ero1b (endoplasmic reticulum oxidoreductase 1 beta): enables, IEA; ISO

GO term: thiol oxidase activity
Catalysis of the reaction: 2 R'C(R)SH + O2 = R'C(R)S-S(R)CR' + 2 H2O2.
Identifier: GO:0016972
Parent terms: is a disulfide oxidoreductase activity; is a oxidoreductase activity, acting on a sulfur group of donors, oxygen as acceptor
Child terms with annotated genes: flavin-dependent sulfhydryl oxidase activity (5)
